GO term: malonyl-CoA biosynthetic process
Species: Xenopus tropicalis
Database: Gene Ontology annotations
Description: The chemical reactions and pathways resulting in the formation of malonyl-CoA, the S-malonyl derivative of coenzyme A.
Identifier: GO:2001295
Synonyms: malonyl-CoA anabolism; malonyl-CoA biosynthesis; malonyl-CoA formation; malonyl-CoA synthesis
Parent terms: is a acyl-CoA biosynthetic process; is a malonyl-CoA metabolic process
Aspect: biological process
Evidence codes: IEA electronic annotation

Genes annotated directly (2):
- acaca (acetyl-CoA carboxylase alpha): acts upstream of or within, IEA
- acacb (acetyl-CoA carboxylase beta): acts upstream of or within, IEA
